Organism: Rattus norvegicus
Source: Rat Genome Database disease ontology annotations
Evidence codes: ISO sequence orthology; ISS sequence or structural similarity

Genes annotated directly (1):
- Lbr (lamin B receptor): ISO from CTD; ISO from OMIM; ISO PMID:12490533; 3 more | susceptibility, ISO PMID:12118250

Further genes annotated to more specific terms (1):
Nbas

Disease: Pelger-Huet anomaly
A hematopoietic system disease characterized by white blood cells with unusually shaped nuclei that has material basis in heterozygous mutation in LBR on chromosome 1q42.12.
Identifier: DOID:9631
Synonyms: ovoid neutrophil nuclei, developmental delay, epilepsy and skeletal abnormalities; Pelger-Huet nuclear anomaly; Pelger-Huët anomaly; Pelger-Huët nuclear anomaly; PHA; pseudo Pelger-Huet anomaly
Parent terms: is a autosomal dominant disease; is a leukocyte disease
Child terms with annotated genes: Short Stature, Optic Nerve Atrophy, and Pelger-Huet Anomaly (1); PELGER-HUET ANOMALY WITH MILD SKELETAL ANOMALIES (1)
